# NSC-93394

Organism: Homo sapiens
Source: Probes & Drugs

Targets (17):
- GABRA1 (gamma-aminobutyric acid type A receptor subunit alpha1): biochemical pActivity 5.35
- GABRA2 (gamma-aminobutyric acid type A receptor subunit alpha2): biochemical pActivity 5.35
- GABRA3 (gamma-aminobutyric acid type A receptor subunit alpha3): biochemical pActivity 5.35
- GABRA4 (gamma-aminobutyric acid type A receptor subunit alpha4): biochemical pActivity 5.35
- GABRA5 (gamma-aminobutyric acid type A receptor subunit alpha5): biochemical pActivity 5.35
- GABRA6 (gamma-aminobutyric acid type A receptor subunit alpha6): biochemical pActivity 5.35
- GABRB1 (gamma-aminobutyric acid type A receptor subunit beta1): biochemical pActivity 5.35
- GABRB2 (gamma-aminobutyric acid type A receptor subunit beta2): biochemical pActivity 5.35
- GABRB3 (gamma-aminobutyric acid type A receptor subunit beta3): biochemical pActivity 5.35
- GABRD (gamma-aminobutyric acid type A receptor subunit delta): biochemical pActivity 5.35
- GABRE (gamma-aminobutyric acid type A receptor subunit epsilon): biochemical pActivity 5.35
- GABRG1 (gamma-aminobutyric acid type A receptor subunit gamma1): biochemical pActivity 5.35
- GABRG2 (gamma-aminobutyric acid type A receptor subunit gamma2): biochemical pActivity 5.35
- GABRG3 (gamma-aminobutyric acid type A receptor subunit gamma3): biochemical pActivity 5.35
- GABRP (gamma-aminobutyric acid type A receptor subunit pi): biochemical pActivity 5.35
- GABRQ (gamma-aminobutyric acid type A receptor subunit theta): biochemical pActivity 5.35
- TNKS (tankyrase): biochemical pActivity 6.68
